Compounds and their targets, Probes & Drugs
Organism: Homo sapiens

BCX-1827: NA (biochemical pActivity 8.7)
A-315675: NA (biochemical pActivity 9.85)
Dryocrassin ABBA: NA (cellular pActivity 4.4)
PD137822: NA (covalent; biochemical pActivity 4.62)
PD137820: NA (covalent; biochemical pActivity 5.2)
PD137816: NA (covalent; biochemical pActivity 6.59)
PD137814: NA (covalent; biochemical pActivity 6.78)
PD137818: NA (covalent; biochemical pActivity 7.05)
PERAMIVIR: NA (inhibitor; biochemical pActivity 8.13; drug target); NEU2 (biochemical pActivity 4.2); NANH (biochemical pActivity 4.4)
PD193108: NA (inhibitor; covalent)
PD195248: NA (inhibitor; covalent)
LANINAMIVIR OCTANOATE: NA (inhibitor; drug target)
Naa50-IN-1: NAA50 (cellular pActivity 7.54)
acetyl CoA: NAA50 (cellular pActivity 7.75); SLC33A1 (binding agent)
HEXADECYLPROPIONATE: NAAA (biochemical pActivity 4.38)
URB913 (enantiomer): NAAA (biochemical pActivity 5.45)
PD193115: NAAA (biochemical pActivity 5.53; cellular pActivity 5.53)
URB913: NAAA (biochemical pActivity 8.15; cellular pActivity 8.14)
NAAA-IN-1: NAAA (biochemical pActivity 8.15; cellular pActivity 8.15)
NAAA-IN-3: NAAA (biochemical pActivity 8.55)
PD128037: NAAA (cellular pActivity 6.94)
AM9053: NAAA (covalent; biochemical pActivity 7.52)
CCP: NAAA (inhibitor; biochemical pActivity 5.3; cellular pActivity 4.77)
S-OOPP: NAAA (inhibitor; biochemical pActivity 6.38; cellular pActivity 6.38)
ARN19702: NAAA (inhibitor; biochemical pActivity 6.64)
PMID15027864C8d: NAALAD2 (biochemical pActivity 8.52); FOLH1 (inhibitor; biochemical pActivity 8.52)
N-(3-PYRIDYLMETHYL)PYRROLIDINE: NACHRALPHA5 (biochemical pActivity 4.79); CHRNA4 (biochemical pActivity 7.52); CHRNB2 (biochemical pActivity 7.52)
Clothianidin: NACHRALPHA5 (biochemical pActivity 8.74); NACHRBETA2 (biochemical pActivity 8.65)
DINOTEFURAN: NACHRBETA2 (biochemical pActivity 5.3)
DESMETHYLTHIAMETHOXAM: NACHRBETA2 (biochemical pActivity 7.83); NACHRALPHA5 (biochemical pActivity 7.8)
IMIDACLOTHIZ: NACHRBETA2 (biochemical pActivity 7.93); NACHRALPHA5 (biochemical pActivity 7.92)
NITENPYRAM: NACHRBETA2 (biochemical pActivity 7.96)
ACETAMIPRID: NACHRBETA2 (biochemical pActivity 8.11); CHRNA4 (biochemical pActivity 6.17)
STK696827: NADD (biochemical pActivity 4.82)
PD195037: NAGA (inhibitor; covalent); GLA (inhibitor; covalent)
N-ACETYLGLUCOSAMINE: NAGLU (activator)
PD194053: NAGZ (inhibitor; covalent)
PD194125: NAGZ (inhibitor; covalent)
Oxaloacetic acid: NAHY (biochemical pActivity 4.62); NIT2 (substrate; covalent)
MALEIC ACID: NAHY (biochemical pActivity 4.77)
